Organism: Homo sapiens
Source: Orphanet rare diseases and associated genes

Associated genes (1):
- PAFAH1B1 (platelet activating factor acetylhydrolase 1b regulatory subunit 1): disease-causing germline mutation(s), PMID:18285425

Disease: Lissencephaly due to LIS1 mutation
Lissencephaly due to LIS1 mutation is a cerebral malformation with epilepsy characterized predominantly by posterior isolated lissencephaly with developmental delay, intellectual disability and epilepsy that usually evolves from West syndrome to Lennox-Gastaut syndrome. Additional features include muscular hypotonia, acquired microcephaly, failure to thrive and poor control of airways leading to aspiration pneumonia.
Identifier: ORPHA:95232
Parent terms: is a Classic lissencephaly
